# Phenyl toluenesulfonamide

Organism: Homo sapiens
Source: Probes & Drugs

Targets (8):
- CA3 (carbonic anhydrase 3): biochemical pActivity 4.88
- IAP: biochemical pActivity 5.04
- CA1 (carbonic anhydrase 1): biochemical pActivity 6.38
- CA12 (carbonic anhydrase 12): biochemical pActivity 5.07
- CA9 (carbonic anhydrase 9): biochemical pActivity 7.05
- CA2 (carbonic anhydrase 2): biochemical pActivity 6.4
- CA6 (carbonic anhydrase 6): biochemical pActivity 4.87
- ALPL (alkaline phosphatase, biomineralization associated): biochemical pActivity 6.96
